GO term: neuron projection
Species: Macaca mulatta
Database: Gene Ontology annotations
Description: A prolongation or process extending from a nerve cell, e.g. an axon or dendrite.
Identifier: GO:0043005
Synonyms: neuron process; neuron protrusion; neuronal cell projection
Parent terms: is a plasma membrane bounded cell projection
Child terms with annotated genes: axon (419); dendrite (405); stereocilium (46); neuron projection membrane (43); neuron projection terminus (76); neuron spine (102); rod spherule (1); kinocilium (9); dendritic tree (406); Lewy neurite (1); photoreceptor cell cilium (103); neuron projection cytoplasm (40); proximal neuron projection (3)
Aspect: cellular component
Further genes annotated only to more specific terms: 724
Evidence codes: IBA biological aspect of ancestor; IEA electronic annotation; ISS sequence or structural similarity

Genes annotated directly (3):
- IQGAP1 (IQ motif containing GTPase activating protein 1): located in, ISS
- SV2A (synaptic vesicle glycoprotein 2A): is active in, IBA; IEA
- CXADR (CXADR Ig-like cell adhesion molecule): located in, ISS

Genes annotated directly: is active in, IBA (84):
A0A5F7ZV16, A0A5F8AGU4, ANK2, ANK3, BBS2, BBS7, C9orf72, CACNA1G, CACNA1H, CACNA1I, CADM1, CDH2, CHAT, CMKLR2, CNTN3, CNTN4, CNTN6, CPEB1, CPEB2, CPEB4, CRHR1, CTHRC1, CYFIP1, CYFIP2, FAM107A,
FXR1, FXR2, GIT1, GPR149, GRIN1, IFT20, IGSF9B, INPP5B, INPP5J, KCNN1, KCNN3, KCNN4, MCHR1, MXRA5, NAPEPLD, NCAM2, NPBWR1, NPY1R, NPY4R, NRSN2, OCRL, OPRK1, OPRL1, OPRM1, PCSK1,
PCSK2, PICK1, PTGDR2, PTGS1, RELN, RGS11, RGS6, RGS7, RGS7BP, RGS9, RGS9BP, RIC3, RPH3A, RTN1, RTN2, RTN3, RTN4, SSTR1, SSTR2, SSTR3, SSTR4, SSTR5, STAU2, STMN1, STMN3,
STMN4, STMND1, TENM1, TENM2, TENM3, TMIGD1, TMIGD2, TPH1, VIP

Genes annotated directly: located in, IEA | is active in, IBA (6):
DLG1, DLG2, DLG3, DLG4, SLC12A5, STAU1

Genes annotated directly: located in, IEA (115):
- ACOT7 (acyl-CoA thioesterase 7)
- AMIGO1 (adhesion molecule with Ig like domain 1)
- ANKS1A (ankyrin repeat and sterile alpha motif domain containing 1A)
- APP (amyloid beta precursor protein)
- ATCAY (ATCAY kinesin light chain interacting caytaxin)
- ATF4 (activating transcription factor 4)
- ATP13A2 (ATPase cation transporting 13A2)
- ATP7A (ATPase copper transporting alpha)
- BCL11B (BCL11 transcription factor B)
- BRAF (B-Raf proto-oncogene, serine/threonine kinase)
- CALB1 (calbindin 1)
- CDC42 (cell division cycle 42)
- CDH13 (cadherin 13)
- CDK5R1 (cyclin dependent kinase 5 regulatory subunit 1)
- CIB1 (calcium and integrin binding 1)
- CLN3 (CLN3 lysosomal/endosomal transmembrane protein, battenin)
- CLSTN1 (calsyntenin 1)
- CLSTN3 (calsyntenin 3)
- CNR2 (cannabinoid receptor 2)
- CNTN2 (contactin 2)
- CPNE5 (copine 5)
- CX3CL1 (C-X3-C motif chemokine ligand 1)
- DBN1 (drebrin 1)
- DCLK1 (doublecortin like kinase 1)
- DCTN1 (dynactin subunit 1)
- DCX (doublecortin)
- DIAPH1 (diaphanous related formin 1)
- DIP2A (disco interacting protein 2 homolog A)
- DIP2B (disco interacting protein 2 homolog B)
- DNAAF4 (dynein axonemal assembly factor 4)
- DVL1 (dishevelled segment polarity protein 1)
- EPHA8 (EPH receptor A8)
- FLRT1 (fibronectin leucine rich transmembrane protein 1)
- FRMD7 (FERM domain containing 7)
- GABBR2 (gamma-aminobutyric acid type B receptor subunit 2)
- GHSR (growth hormone secretagogue receptor)
- GLRA1 (glycine receptor alpha 1)
- GNA12 (G protein subunit alpha 12)
- GPR158 (G protein-coupled receptor 158)
- GPR179 (G protein-coupled receptor 179)
- GRIN2A (glutamate ionotropic receptor NMDA type subunit 2A)
- GRIN2B (glutamate ionotropic receptor NMDA type subunit 2B)
- GRIN3A (glutamate ionotropic receptor NMDA type subunit 3A)
- GRM1 (glutamate metabotropic receptor 1)
- GRM2 (glutamate metabotropic receptor 2)
- GRM3 (glutamate metabotropic receptor 3)
- GRP (gastrin releasing peptide)
- HDAC6 (histone deacetylase 6)
- HOMER1 (homer scaffold protein 1)
- ITGB1 (integrin subunit beta 1)
- KIF3B (kinesin family member 3B)
- KIF5A (kinesin family member 5A)
- KIF5B (kinesin family member 5B)
- KIF5C (kinesin family member 5C)
- LOC695935 (protocadherin Fat 3)
- LRFN3 (leucine rich repeat and fibronectin type III domain containing 3)
- LRRK2 (leucine rich repeat kinase 2)
- MACO1 (macoilin 1)
- MAP2 (microtubule associated protein 2)
- MAP7D2 (MAP7 domain containing 2)
- MAPK8IP1 (mitogen-activated protein kinase 8 interacting protein 1)
- MARK4 (microtubule affinity regulating kinase 4)
- MAST1 (microtubule associated serine/threonine kinase 1)
- MPST (mercaptopyruvate sulfurtransferase)
- MYH10 (myosin heavy chain 10)
- MYO10 (myosin X)
- MYO1D (myosin ID)
- NCDN (neurochondrin)
- NEFL (neurofilament light chain)
- NEU4 (neuraminidase 4)
- NF2 (NF2, moesin-ezrin-radixin like (MERLIN) tumor suppressor)
- NMB (neuromedin B)
- P2RX3 (purinergic receptor P2X 3)
- PARK7 (Parkinsonism associated deglycase)
- PI4K2A (phosphatidylinositol 4-kinase type 2 alpha)
- PLPPR1 (phospholipid phosphatase related 1)
- PNLIPRP2 (pancreatic lipase related protein 2)
- POU4F1 (POU class 4 homeobox 1)
- PPP2R1A (protein phosphatase 2 scaffold subunit Aalpha)
- PRKN (parkin RBR E3 ubiquitin protein ligase)
- PSEN1 (presenilin 1)
- PTPRF (protein tyrosine phosphatase receptor type F)
- RAB13 (RAB13, member RAS oncogene family)
- RAB21 (RAB21, member RAS oncogene family)
- RAB39B (RAB39B, member RAS oncogene family)
- RAP1A (RAP1A, member of RAS oncogene family)
- RIT2 (Ras like without CAAX 2)
- RNF112 (ring finger protein 112)
- RTN4R (reticulon 4 receptor)
- SHANK1 (SH3 and multiple ankyrin repeat domains 1)
- SHANK3 (SH3 and multiple ankyrin repeat domains 3)
- SLC12A2 (solute carrier family 12 member 2)
- SLC1A3 (solute carrier family 1 member 3)
- SLC2A13 (solute carrier family 2 member 13)
- SLC30A3 (solute carrier family 30 member 3)
- SLC32A1 (solute carrier family 32 member 1)
- SLC4A8 (solute carrier family 4 member 8)
- SLC6A3 (solute carrier family 6 member 3)
- SNAP25 (synaptosome associated protein 25)
- STX1A (syntaxin 1A)
- STX4 (syntaxin 4)
- SYP (synaptophysin)
- SYT1 (synaptotagmin 1)
- SYT11 (synaptotagmin 11)
- SYT5 (synaptotagmin 5)
- TAOK2 (TAO kinase 2)
- TH (tyrosine hydroxylase)
- TNN (tenascin N)
- TRPV1 (transient receptor potential cation channel subfamily V member 1)
- TSGA10 (testis specific 10)
- UBB (ubiquitin B)
- UFL1 (UFM1 specific ligase 1)
- UPF3A (UPF3A regulator of nonsense mediated mRNA decay)
- VIM (vimentin)
- WDR47 (WD repeat domain 47)

Genes annotated directly: is active in, IEA (5):
- AP3B2 (adaptor related protein complex 3 subunit beta 2)
- VPS13A (vacuolar protein sorting 13 homolog A)
- CD2AP (CD2 associated protein)
- NPR2 (natriuretic peptide receptor 2)
- KCNQ1 (potassium voltage-gated channel subfamily Q member 1)

Genes annotated directly: is active in, IBA | located in, IEA (16):
FMR1, PTGS2, STMN2, CPEB3, NRSN1, DTNBP1, PACRG, SLC6A4, LIMK1, ANKRD27, RAC3, TPH2, KLHL14, INPP5K, TENM4, NPY5R
